decreased interleukin-10 secretion
Mus musculus (genes given as human orthologs), Harmonizome dataset MPO Gene-Phenotype Associations

reduction in the production or release of a cytokine produced by a variety of cell types, including T-cells, monocytes, dendritic cells and epithelial cells that exerts a variety of effects on immunoregulation and inflammation (Mammalian Phenotype Ontology, MP_0008661)

Link: http://www.informatics.jax.org/searches/Phat.cgi?id=MP:0008661
Set type: phenotype
Association: gene-phenotype associations from phenotyping studies of knockout mice
Measurement: association by various assays depending on phenotype

Genes (35):
MYD88, SDC1, IL4, ADORA2B, LIF, ADORA2A, SASH3, CD19, NFIL3, CCR6, FCER1G, CLEC6A, TIGIT, TNFSF12, IL20RB, TLR2, LPAR2, CCR4, IFNG, IL4R, IL13, ORAI1, CARD9, PELI1, IL17RB,
TNFSF14, DUSP4, TLR4, FOS, ICOSLG, CCR1, TNFRSF14, SIGLEC1, TNFSF13, CLEC4E
